Organism: Macaca mulatta
Source: Gene Ontology annotations
Aspect: biological process
Evidence codes: IEA electronic annotation

Genes annotated directly (3):
- LARP7 (La ribonucleoprotein 7, transcriptional regulator): involved in, IEA
- MEPCE (methylphosphate capping enzyme): involved in, IEA
- MYOD1 (myogenic differentiation 1): involved in, IEA

GO term: positive regulation of snRNA transcription by RNA polymerase II
Any process that activates or increases the frequency, rate or extent of snRNA transcription mediated by RNA polymerase II.
Identifier: GO:1905382
Synonyms: positive regulation of snRNA transcription from Pol II promoter; positive regulation of snRNA transcription from RNA polymerase II promoter; up regulation of snRNA transcription from Pol II promoter; up regulation of snRNA transcription from RNA polymerase II promoter; up-regulation of snRNA transcription from Pol II promoter; up-regulation of snRNA transcription from RNA polymerase II promoter
Parent terms: is a positive regulation of transcription by RNA polymerase II; is a regulation of snRNA transcription by RNA polymerase II
Regulates: positively regulates snRNA transcription by RNA polymerase II
